GO term: long-chain fatty acid metabolic process
Species: Xenopus tropicalis
Database: Gene Ontology annotations
Description: The chemical reactions and pathways involving a long-chain fatty acid. A long-chain fatty acid has an aliphatic tail containing 13 to 22 carbons.
Identifier: GO:0001676
Synonyms: long-chain fatty acid metabolism
Parent terms: is a fatty acid metabolic process
Child terms with annotated genes: arachidonate metabolic process (40); long-chain fatty acid catabolic process (3); long-chain fatty acid biosynthetic process (1)
Aspect: biological process
Evidence codes: IBA biological aspect of ancestor

Genes annotated directly: involved in, IBA (8):
- acsl1 (acyl-CoA synthetase long chain family member 1 protein)
- acsl3 (acyl-CoA synthetase long chain family member 3)
- acsl4 (acyl-CoA synthetase long-chain family member 4)
- acsl6 (acyl-CoA synthetase long chain family member 6)
- slc27a2 (solute carrier family 27 (fatty acid transporter), member 2)
- slc27a3 (solute carrier family 27 member 3)
- slc27a4 (solute carrier family 27 member 4)
- slc27a6 (solute carrier family 27 member 6)

Further genes annotated to more specific terms (44):
- acadl (acyl-CoA dehydrogenase long chain)
- LOC101731511 (cytochrome P450 2D6)
- alox5 (arachidonate 5-lipoxygenase)
- cyp2a6.8 (cytochrome P450 family 2 subfamily A member 6 gene 8)
- LOC116406635
- cyp2a6.2 (cytochrome P450 family 2 subfamily a member 6 gene 2)
- LOC100497808
- asah2 (N-acylsphingosine amidohydrolase (non-lysosomal ceramidase) 2)
- alox15b (arachidonate 15-lipoxygenase, type B)
- adtrp (androgen-dependent TFPI-regulating protein)
- XB5798854 (uncharacterized XB5798854)
- LOC100145323
- cyp2g1 (cytochrome P450 family 2 subfamily G member 1)
- cyp2a13l (cytochrome P450 family 2 subfamily A member 13 like)
- cyp2a6.4 (cytochrome P450 family 2 subfamily A member 6 gene 4)
- cyp2a6.6 (cytochrome P450 family 2 subfamily A member 6 gene 6)
- LOC100496875 (hydroperoxide isomerase ALOXE3)
- ptgs2 (prostaglandin-endoperoxide synthase 2)
- daglb (diacylglycerol lipase, beta)
- LOC100497899 (cytochrome P450 2C20)
- cyp2a6.5 (cytochrome P450 family 2 subfamily A member 6 gene 5)
- cyp2c37 (cytochrome P450, family 2. subfamily c, polypeptide 37)
- dagla (diacylglycerol lipase, alpha)
- pnpla8 (patatin like phospholipase domain containing 8)
- ptgs1 (prostaglandin-endoperoxide synthase 1)
- XB5769266 (uncharacterized XB5769266)
- cyp2c8.2 (cytochrome P450, family 2, subfamily C, polypeptide 8, gene 2)
- LOC100494106 (cytochrome P450 2D20)
- XB5919979 (provisional ortholog of cytochrome P450, family 2, subfamily c, polypeptide 55)
- LOC100494678 (arachidonate 15-lipoxygenase B)
- MGC69353 (cytochrome p450 related MGC69353)
- LOC116406634
- LOC100495442 (androgen-induced gene 1 protein)
- XB5880541 (cytochrome P450 2C31-like)
- cyp2a6.3 (cytochrome P450 family 2 subfamily A member 6 gene 3)
- LOC105946059 (epoxide hydrolase 1)
- cyp2d6 (ytochrome P450 family 2 subfamily D member 6)
- cyp2a6.7 (cytochrome P450 family 2 subfamily A member 6 gene 7)
- LOC100495359 (cytochrome P450 2D15)
- LOC116406636
- cyp2c8l (cytochrome P450 family 2 subfamily C member 8 like)
- XB5761350 (cytochrome P450 2B4-like)
- cyp2c8 (cytochrome P450, family 2, subfamily C, polypeptide 8, gene 1)
- alox12b (arachidonate 12-lipoxygenase, 12R type)
